Organism: Homo sapiens
Source: DisGeNET, all sources
Class: Congenital Abnormality

Score 0.1 to 0.3 (7):
BMP4, IFT172, CCN1, DNAH11, NR1D2, MKS1, BRAF

Score below 0.1, mostly text-mined (64):
- CD1A (CD1a molecule)
- MAP2K7 (mitogen-activated protein kinase kinase 7)
- CD68 (CD68 molecule)
- BMP2 (bone morphogenetic protein 2)
- EPHB2 (EPH receptor B2)
- IL1A (interleukin 1 alpha)
- IL1B (interleukin 1 beta)
- NRAS (NRAS proto-oncogene, GTPase)
- PIK3CA (phosphatidylinositol-4,5-bisphosphate 3-kinase catalytic subunit alpha)
- PIK3CB (phosphatidylinositol-4,5-bisphosphate 3-kinase catalytic subunit beta)
- PIK3CD (phosphatidylinositol-4,5-bisphosphate 3-kinase catalytic subunit delta)
- PIK3CG (phosphatidylinositol-4,5-bisphosphate 3-kinase catalytic subunit gamma)
- PITX2 (paired like homeodomain 2)
- MAPK1 (mitogen-activated protein kinase 1)
- MAP2K1 (mitogen-activated protein kinase kinase 1)
- RAF1 (Raf-1 proto-oncogene, serine/threonine kinase)
- S100A1 (S100 calcium binding protein A1)
- S100B (S100 calcium binding protein B)
- TBX2 (T-box transcription factor 2)
- CD163 (CD163 molecule)
- ECD (ecdysoneless cell cycle regulator)
- ZHX2 (zinc fingers and homeoboxes 2)
- ACVR1 (activin A receptor type 1)
- AKT1 (AKT serine/threonine kinase 1)
- AR (androgen receptor)
- ARSD (arylsulfatase D)
- ASD1 (atrial septal defect 1)
- CASP3 (caspase 3)
- RUNX2 (RUNX family transcription factor 2)
- CD19 (CD19 molecule)
- EGFR (epidermal growth factor receptor)
- ETV5 (ETS variant transcription factor 5)
- FGFR2 (fibroblast growth factor receptor 2)
- GATA4 (GATA binding protein 4)
- IFNA1 (interferon alpha 1)
- IFNA13 (interferon alpha 13)
- IL6 (interleukin 6)
- KRAS (KRas proto-oncogene, GTPase)
- NFATC1 (nuclear factor of activated T cells 1)
- PCYT1A (phosphate cytidylyltransferase 1A, choline)
- PRKCD (protein kinase C delta)
- ROS1 (ROS proto-oncogene 1, receptor tyrosine kinase)
- CCL18 (C-C motif chemokine ligand 18)
- SNAI1 (snail family transcriptional repressor 1)
- SOX9 (SRY-box transcription factor 9)
- SPP1 (secreted phosphoprotein 1)
- TBX5 (T-box transcription factor 5)
- TFAP2B (transcription factor AP-2 beta)
- TGFB1 (transforming growth factor beta 1)
- TNF (tumor necrosis factor)
- AVSD1 (atrioventricular septal defect 1)
- HAND2 (heart and neural crest derivatives expressed 2)
- MED12 (mediator complex subunit 12)
- HEY2 (hes related family bHLH transcription factor with YRPW motif 2)
- CEMIP2 (cell migration inducing hyaluronidase 2)
- CD274 (CD274 molecule)
- BAZ2B (bromodomain adjacent to zinc finger domain 2B)
- PHF20 (PHD finger protein 20)
- CLEC1B (C-type lectin domain family 1 member B)
- SALL4 (spalt like transcription factor 4)
- MYL7 (myosin light chain 7)
- EVC2 (EvC ciliary complex subunit 2)
- RBM24 (RNA binding motif protein 24)
- NPNT (nephronectin)

Disease: Endocardial Cushion Defects
UMLS: C0014116
